# sex organ

Organism: Caenorhabditis elegans
Source: WormEnrichr library Anatomy AutoRIF Predicted zscore
Set type: genes predicted for the term from their co-expression with genes already linked to it

Genes (200):
acy-1, aex-3, afd-1, agr-1, alg-1, apb-1, apl-1, ark-1, B0198.3, bam-2, bug-1, C02B10.3, C05E11.3, C11E4.6, C16H3.3, C17H11.6, C29H12.6, C35E7.2, C35E7.4, cbp-1, ccb-1, cdh-9, ceh-20, ceh-48, ceh-6,
cest-19, cfi-1, che-12, che-3, clip-1, cls-3, cpna-5, ctbp-1, daf-1, daf-19, daf-3, ddr-2, dep-1, dip-2, dlg-1, dpy-21, dsh-1, dyc-1, dyn-1, dys-1, eat-16, egl-19, egl-2, egl-27, egl-30,
ehs-1, ephx-1, eva-1, F07C6.4, F10E7.9, F11D5.1, F26F12.3, F28C1.3, F28E10.1, F33G12.6, F54C8.6, F54E4.3, F57A8.1, F57G12.1, flcn-1, fln-2, fmil-1, frm-3, ftt-2, gar-3, gbb-1, gpb-1, grk-1, H10E21.5, hda-4,
hlh-30, inx-1, jac-1, jip-1, jmjd-3.1, jnk-1, jph-1, K05F1.6, K09F5.6, K10C3.4, kal-1, ldb-1, let-526, lgl-1, lin-14, lin-59, lrch-1, lst-6, M02E1.1, M03C11.1, madd-2, magi-1, magu-2, mapk-15, max-1,
mig-10, mig-38, mig-39, miz-1, mpz-1, ncam-1, ncx-3, nhl-3, nhr-1, nhr-4, nlf-1, nlg-1, nlr-1, nrx-1, olrn-1, pac-1, pef-1, pitp-1, pkc-1, plc-1, plx-2, pqn-18, pqn-41, pros-1, ptl-1,
ptp-1, ptp-3, qui-1, R04E5.8, rgl-1, rgs-1, rgs-6, rig-1, rig-3, rin-1, rpm-1, rsbp-1, sad-1, sax-3, scd-1, sdn-1, sem-4, set-16, set-19, shn-1, slo-1, sma-9, smp-1, somi-1, spc-1,
spv-1, sup-37, syd-1, syd-2, syd-9, syg-1, syg-2, T13H5.1, T14B1.1, T19C3.4, T28D6.4, tag-278, toca-1, tol-1, tpa-1, trp-2, ttbk-7, ttx-1, twk-2, unc-1, unc-10, unc-13, unc-16, unc-2, unc-26,
unc-36, unc-41, unc-44, unc-53, unc-70, unc-73, unc-79, unc-80, unc-83, unc-9, vab-1, W03G11.4, W06H8.6, wdfy-3, Y43F8C.3, Y47A7.2, Y54G2A.26, Y64G10A.7, Y67D8C.9, Y97E10AR.1, zag-1, zfh-2, zfp-1, ZK287.1, zoo-1
